# O-phospho-L-serine:2-oxoglutarate transaminase activity

Organism: Arabidopsis thaliana
Source: Gene Ontology annotations
Aspect: molecular function
Evidence codes: EXP inferred from experiment; IBA biological aspect of ancestor; IDA direct assay; IEA electronic annotation

Catalysis of the reaction: O-phospho-L-serine + 2-oxoglutarate = 3-phosphonooxypyruvate + L-glutamate.

Genes annotated directly (2):
- AT2G17630 (Pyridoxal phosphate (PLP)-dependent transferases superfamily protein): enables, IEA; IBA
- PSAT (phosphoserine aminotransferase): enables, EXP PMID:16289358; IDA PMID:9881164; IEA; IBA

Identifier: GO:0004648
Synonyms: O-phospho-L-serine:2-oxoglutarate aminotransferase activity
Parent terms: is a transaminase activity
